Organism: Mus musculus
Source: miEAA, MNDR mature

microRNAs (6):
- mmu-miR-210-3p
- mmu-miR-148a-5p
- mmu-miR-148b-3p
- mmu-miR-107-3p
- mmu-miR-148a-3p
- mmu-miR-148b-5p

microRNA set: Spinal Cord Compression
